# axial mesodermal cell fate specification

Organism: Danio rerio
Source: Gene Ontology annotations
Aspect: biological process
Evidence codes: IMP mutant phenotype

The process in which a cell becomes capable of differentiating autonomously into an axial mesoderm cell in an environment that is neutral with respect to the developmental pathway; upon specification, the cell fate can be reversed.

Genes annotated directly (1):
- foxh1 (forkhead box H1): acts upstream of or within, IMP PMID:21637786

Identifier: GO:0048327
Synonyms: axial mesoderm cell fate specification
Parent terms: is a mesodermal cell fate specification; part of axial mesodermal cell fate commitment
